Compound: PD243285
Species: Homo sapiens
Database: Probes & Drugs

Targets (41):
- PRKD3 (protein kinase D3): biochemical pActivity 5.8
- NTRK1 (neurotrophic receptor tyrosine kinase 1): biochemical pActivity 6.0
- BTK (Bruton tyrosine kinase): biochemical pActivity 5.4
- FGFR1 (fibroblast growth factor receptor 1): biochemical pActivity 5.8
- RET (ret proto-oncogene): biochemical pActivity 5.5
- GSK3B (glycogen synthase kinase 3 beta): biochemical pActivity 5.8
- FLT1 (fms related receptor tyrosine kinase 1): biochemical pActivity 5.5
- GRK5 (G protein-coupled receptor kinase 5): biochemical pActivity 6.1
- IKBKE (inhibitor of nuclear factor kappa B kinase subunit epsilon): biochemical pActivity 5.5
- CAMK2A (calcium/calmodulin dependent protein kinase II alpha): biochemical pActivity 5.5
- CHEK1 (checkpoint kinase 1): biochemical pActivity 6.5
- PTK2 (protein tyrosine kinase 2): biochemical pActivity 5.5
- MET (MET proto-oncogene, receptor tyrosine kinase): biochemical pActivity 6.2
- DAPK3 (death associated protein kinase 3): biochemical pActivity 5.3
- NEK2 (NIMA related kinase 2): biochemical pActivity 5.9
- PDGFRA (platelet derived growth factor receptor alpha): biochemical pActivity 5.7
- AURKA (aurora kinase A): biochemical pActivity 6.0
- LIMK1 (LIM domain kinase 1): biochemical pActivity 6.5
- RPS6KA3 (ribosomal protein S6 kinase A3): biochemical pActivity 5.5
- MAP2K2 (mitogen-activated protein kinase kinase 2): biochemical pActivity 5.5
- TYRO3 (TYRO3 protein tyrosine kinase): biochemical pActivity 6.5
- DYRK1A (dual specificity tyrosine phosphorylation regulated kinase 1A): biochemical pActivity 6.2
- ACVR1 (activin A receptor type 1): biochemical pActivity 5.5
- LRRK2 (leucine rich repeat kinase 2): biochemical pActivity 5.8
- CDK8 (cyclin dependent kinase 8): biochemical pActivity 6.0
- CSNK1A1 (casein kinase 1 alpha 1): biochemical pActivity 5.7
- TAOK1 (TAO kinase 1): biochemical pActivity 5.4
- NTRK3 (neurotrophic receptor tyrosine kinase 3): biochemical pActivity 5.6
- PRKAA1 (protein kinase AMP-activated catalytic subunit alpha 1): biochemical pActivity 5.7
- CLK4 (CDC like kinase 4): biochemical pActivity 6.4
- CDK9 (cyclin dependent kinase 9): biochemical pActivity 6.4
- CAMK1D (calcium/calmodulin dependent protein kinase ID): biochemical pActivity 5.6
- LTK (leukocyte receptor tyrosine kinase): biochemical pActivity 6.0
- CDK7 (cyclin dependent kinase 7): biochemical pActivity 5.4
- MST1R (macrophage stimulating 1 receptor): biochemical pActivity 5.4
- PAK4 (p21 (RAC1) activated kinase 4): biochemical pActivity 5.4
- PRKX (protein kinase cAMP-dependent X-linked catalytic subunit): biochemical pActivity 6.0
- DYRK1B (dual specificity tyrosine phosphorylation regulated kinase 1B): biochemical pActivity 6.0
- CDK5 (cyclin dependent kinase 5): biochemical pActivity 6.0
- AURKB (aurora kinase B): biochemical pActivity 5.5
- PIM1 (Pim-1 proto-oncogene, serine/threonine kinase): biochemical pActivity 5.9
